Dmel\CG17802 (Nicknack)
Drosophila melanogaster, TFLink, small- and large-scale evidence

Targets (177):
4E-T Alg3 alpha-Cat anne apolpp AQP aqz Arf4 Arl4 Atf6 Atg9 ATPsynbeta B52 BcDNA.LD22679 BckdhB beta-PheRS BORCS6 cact Cadps Cals CaMKII car CG10026 CG10343 CG10376
CG10395 CG10465 CG10898 CG11076 CG11360 CG12025 CG12713 CG13339 CG13339-RA CG1344 CG13886 CG13994 CG14464 CG14647 CG14903 CG15012 CG17454-RA CG17490 CG17493 CG17494-RB CG17691-RA CG17691-RE CG17691-RG CG2931 CG30051-RC
CG31720-RA CG31998 CG31998-RA CG32016-RC CG33217 CG40045 CG40045-RA CG40451-RA CG41099 CG41378 CG41378-RA CG41623-RA CG4627 CG7747 CG8929 chic Cpsf73 Crk cta cyc Cyt-b5 d4 Dbp80 Dis3 Dis3-RA
Drat DUBAI Dyrk3 eEF1alpha2 eIF4A eIF4B eIF4G1 Ephrin ey Fdx2 Fis1 fl(2)d Gos28 Gprk1 Grip84 gw Haspin HBS1 HmgZ Hrb87F hrm Hsc70-4 IleRS-m klar l(2)not2
l(3)80Fg l(3)80Fj lgs Maf1 me31B MED21 MED26 MED8 Megf8 mGluR Mitf MKP-4 mRpL16 mRpS5 mthl1 mthl15 myo Myo81F Naa20A ND-49 ND-51 ND-AGGG ND-MLRQ Nipped-A Nop17l
Not3 Nubpl onecut PlexA plexA-RB Ranbp16 Rheb rin rl RNASEK Rnf11 RpL15 RpL36A RpL38 RpL5 RpS3A Rrp5 Rtnl1 Rtnl1-RD sax sax-RA sax-RB Set1 Sf3b3 sl
Slmap SNRPG Spf30 Spf45 Spn88Eb sqd sxc tefu Tim17b Tim23 Tmem18 Top2 trr Tsp42Ed Tsp42Ee unc-13 unc-13-RB unc-13-RC UQCR-11 Usp7 Vps11 vtd vtd-RA WASp Yeti
Zip102B Zyx
